resistance to potassium chloride and sodium dodecyl sulfate (part 2 of 4)
Schizosaccharomyces pombe, PomBase single-locus phenotype annotations

An increased chemical resistance phenotype observed in the vegetative growth phase of the life cycle in which cells grow in the presence of higher concentrations of potassium chloride and sodium dodecyl sulfate than normal.

Identifier: FYPO:0009043
Synonyms: resistance to potassium chloride and sodium dodecyl sulfate during vegetative growth; resistance to potassium chloride and sodium dodecyl sulfate in combination; resistant to potassium chloride and sodium dodecyl sulfate
Parent terms: is a increased resistance to chemical during vegetative growth

Genes whose perturbation gives this phenotype, continued:
- npc2 (phosphatidylglycerol/phosphatidylinositol transfer protein): npc2delta (deletion, cell growth assay) PMID:37787768
- SPOM_SPAC3H8.08C: SPAC3H8.08cdelta (deletion, cell growth assay) PMID:37787768
- dfg502: dfg502delta (deletion, cell viability assay) PMID:34984977
- ubp7: ubp7delta (deletion, cell growth assay) PMID:37787768
- ast1: ast1delta (deletion, cell growth assay) PMID:37787768
- pkl1: pkl1delta (deletion, cell growth assay) PMID:37787768
- SPOM_SPCC320.06: SPCC320.06delta (deletion, cell growth assay) PMID:37787768
- SPOM_SPCC188.14: SPCC188.14delta (deletion, cell growth assay) PMID:37787768
- mcp6: mcp6delta (deletion, cell growth assay) PMID:37787768
- SPOM_SPCC11E10.09C: SPCC11E10.09cdelta (deletion, cell growth assay) PMID:37787768
- SPOM_SPAC664.13: SPAC664.13delta (deletion, cell growth assay) PMID:37787768
- his4: his4delta (deletion, cell growth assay) PMID:37787768
- SPOM_SPBC8E4.03: agm3delta (deletion, cell growth assay) PMID:37787768
- SPOM_SPCC777.17C: SPCC777.17cdelta (deletion, cell growth assay) PMID:37787768
- cap1: cap1delta (deletion, cell growth assay) PMID:37787768
- SPOM_SPBPB7E8.01: SPBPB7E8.01delta (deletion, cell growth assay) PMID:37787768
- cdd1: cdd1delta (deletion, cell growth assay) PMID:37787768
- brl1: brl1delta (deletion, cell growth assay) PMID:37787768
- SPOM_SPAC869.01: SPAC869.01delta (deletion, cell growth assay) PMID:37787768
- hrd3: hrd3delta (deletion, cell growth assay) PMID:37787768
- seh1 (GATOR2-SEACAT complex WD repeat subunit Seh1): seh1delta (deletion, cell growth assay) PMID:37787768
- lcb4: lcb4delta (deletion, cell growth assay) PMID:37787768
- oca2: oca2delta (deletion, cell growth assay) PMID:37787768
- upf2: upf2delta (deletion, cell growth assay) PMID:37787768
- gud1: gud1delta (deletion, cell growth assay) PMID:37787768
- uba2: uba2delta (deletion, cell growth assay) PMID:37787768
- SPOM_SPAC4H3.04C (uncharacterized protein): SPAC4H3.04cdelta (deletion, cell growth assay) PMID:34984977
- fra1: fra1delta (deletion, cell growth assay) PMID:37787768
- SPOM_SPBPB21E7.11: SPBPB21E7.11delta (deletion, cell growth assay) PMID:37787768
- mam3: mam3delta (deletion, cell growth assay) PMID:37787768
- rex4: rex4delta (deletion, cell growth assay) PMID:37787768
- gmf1: gmf1delta (deletion, cell growth assay) PMID:37787768
- dbp3: dbp3delta (deletion, cell growth assay) PMID:37787768
- rrf1: rrf1delta (deletion, cell growth assay) PMID:34984977
- mug5: mug5delta (deletion, cell growth assay) PMID:37787768
- fig4: fig4delta (deletion, cell growth assay) PMID:37787768
- rrp1: rrp1delta (deletion, cell growth assay) PMID:37787768
- nup61: nup61delta (deletion, cell growth assay) PMID:37787768
- hem12: hem12delta (deletion, cell growth assay) PMID:37787768
- mkt1: mkt1delta (deletion, cell growth assay) PMID:37787768
- mae1 (plasma membrane malate/succinate:proton symporter Mae1): mae1delta (deletion, cell growth assay) PMID:37787768
- mad3: mad3delta (deletion, cell growth assay) PMID:37787768
- nrk1: nrk1delta (deletion, cell growth assay) PMID:37787768
- SPOM_SPAC4F10.16C (P-type ATPase): SPAC4F10.16cdelta (deletion, cell growth assay) PMID:37787768
- SPOM_SPAC22A12.17C: SPAC22A12.17cdelta (deletion, cell growth assay) PMID:37787768
- mug96 (protein mug96): mug96delta (deletion, cell growth assay) PMID:37787768
- rpl4101: rpl4101delta (deletion, cell growth assay) PMID:37787768
- pls1: pls1delta (deletion, cell growth assay) PMID:37787768
- ght6: ght6delta (deletion, cell growth assay) PMID:37787768
- SPOM_SPAC29B12.13: SPAC29B12.13delta (deletion, cell growth assay) PMID:37787768
- SPOM_SPBC146.02 (uncharacterized protein): SPBC146.02delta (deletion, cell growth assay) PMID:37787768
- csx1: csx1delta (deletion, cell growth assay) PMID:37787768
- got1: got1delta (deletion, cell growth assay) PMID:37787768
- ptr2: ptr2delta (deletion, cell growth assay) PMID:37787768
- SPOM_SPAC25B8.11 (transcription factor): SPAC25B8.11delta (deletion, cell growth assay) PMID:37787768
- ppk18: ppk18delta (deletion, cell growth assay) PMID:37787768
- nat1: nat1delta (deletion, cell growth assay) PMID:37787768
- fsf1: fsf1delta (deletion, cell growth assay) PMID:37787768
- pof7 (F-box protein Pof7): pof7delta (deletion, cell growth assay) PMID:37787768
- caf1: caf1delta (deletion, cell growth assay) PMID:37787768
- sdd3: sdd3delta (deletion, cell growth assay) PMID:37787768
- yea6: yea6delta (deletion, cell growth assay) PMID:37787768
- ste24: ste24delta (deletion, cell growth assay) PMID:37787768
- rga2 (putative Rho-type GTPase-activating protein Rga2): rga2delta (deletion, cell growth assay) PMID:37787768
- sor1: sor1delta (deletion, cell growth assay) PMID:37787768
- snx12: snx12delta (deletion, cell growth assay) PMID:37787768
- toc1: toc1delta (deletion, cell growth assay) PMID:37787768
- bud32: bud32delta (deletion, cell growth assay) PMID:37787768
- rex3: rex3delta (deletion, cell growth assay) PMID:37787768
- rpl3802: rpl3802delta (deletion, cell growth assay) PMID:37787768
- uve1: uve1delta (deletion, cell growth assay) PMID:37787768
- tco89: tco89delta (deletion, cell growth assay) PMID:37787768
- dlp1: dlp1delta (deletion, cell growth assay) PMID:37787768
- ish1: ish1delta (deletion, cell growth assay) PMID:37787768
- bxi1 (BAX inhibitor family protein Bxi1): bxi1delta (deletion, cell growth assay) PMID:37787768
- pth1: pth1delta (deletion, cell growth assay) PMID:37787768
- oaa1: oaa1delta (deletion, cell growth assay) PMID:37787768
- rti1: rti1delta (deletion, cell growth assay) PMID:37787768
- rep1: rep1delta (deletion, cell growth assay) PMID:37787768
- atg4: atg4delta (deletion, cell growth assay) PMID:37787768
- lon1: lon1delta (deletion, cell growth assay) PMID:37787768
- atg44: atg44delta (deletion, cell growth assay) PMID:37787768
- dpb4: dpb4delta (deletion, cell growth assay) PMID:37787768
- new15 (mitochondrial 54S ribosomal protein bL35m): new15delta (deletion, cell growth assay) PMID:37787768
- arg7: arg7delta (deletion, cell growth assay) PMID:37787768
- SPOM_SPBC21H7.03C: SPBC21H7.03cdelta (deletion, cell growth assay) PMID:37787768
- pet2: pet2delta (deletion, cell growth assay) PMID:37787768
- SPOM_SPCC569.05C: SPCC569.05cdelta (deletion, cell growth assay) PMID:37787768
- set11 (ribosomal protein lysine methyltransferase Set11): set11delta (deletion, cell growth assay) PMID:37787768
- twf1: twf1delta (deletion, cell growth assay) PMID:37787768
- dbl3: dbl3delta (deletion, cell growth assay) PMID:37787768
- SPOM_SPCC1739.08C: SPCC1739.08cdelta (deletion, cell growth assay) PMID:37787768
- SPOM_SPCC1235.17: SPCC1235.17delta (deletion, cell growth assay) PMID:37787768
- pcy1: pcy1delta (deletion, cell growth assay) PMID:37787768
- nts1: nts1delta (deletion, cell growth assay) PMID:37787768
- mug72: mug72delta (deletion, cell growth assay) PMID:37787768
- mpn1: mpn1delta (deletion, cell growth assay) PMID:37787768
- SPOM_SPBC18H10.09: SPBC18H10.09delta (deletion, cell growth assay) PMID:37787768
- iec5: iec5delta (deletion, cell growth assay) PMID:37787768
- rmt2: rmt2delta (deletion, cell growth assay) PMID:37787768
- tim21: tim21delta (deletion, cell growth assay) PMID:37787768
- brc1: brc1delta (deletion, cell growth assay) PMID:37787768
- SPOM_SPBPB10D8.05C (transporter): ssu2delta (deletion, cell growth assay) PMID:37787768
- SPOM_SPAC630.04C (uncharacterized protein): SPAC630.04cdelta (deletion, cell growth assay) PMID:37787768
- ect1: ect1delta (deletion, cell growth assay) PMID:37787768
- omt2: omt2delta (deletion, cell growth assay) PMID:37787768
- rga9 (RhoGAP family GTPase-activator protein): rga9delta (deletion, cell growth assay) PMID:37787768
- rqt4: rqt4delta (deletion, cell growth assay) PMID:37787768
- mad2: mad2delta (deletion, cell growth assay) PMID:37787768
- SPOM_SPAC9.06C: mta3delta (deletion, cell growth assay) PMID:37787768
- cph1: cph1delta (deletion, cell growth assay) PMID:37787768
- SPOM_SPAC6G9.01C: SPAC6G9.01cdelta (deletion, cell growth assay) PMID:37787768
- mug10: mug10delta (deletion, cell growth assay) PMID:37787768
- SPOM_SPAC11D3.16C: SPAC11D3.16cdelta (deletion, cell growth assay) PMID:37787768
- SPOM_SPBPJ4664.05: aig1delta (deletion, cell growth assay) PMID:37787768
- med13: med13delta (deletion, cell growth assay) PMID:37787768
- lvs1: lvs1delta (deletion, cell growth assay) PMID:37787768
- cts2: cts2delta (deletion, cell growth assay) PMID:37787768
- SPOM_SPBP8B7.31: SPBP8B7.31delta (deletion, cell viability assay) PMID:34984977
- vps55: vps55delta (deletion, cell growth assay) PMID:37787768
- rga3: rga3delta (deletion, cell growth assay) PMID:37787768
- upf3: upf3delta (deletion, cell growth assay) PMID:37787768
- wtf21: wtf21delta (deletion, cell growth assay) PMID:37787768
- pcm2: pcm2delta (deletion, cell growth assay) PMID:37787768
- atg17: atg17delta (deletion, cell growth assay) PMID:37787768
- zhf1: zhf1delta (deletion, cell growth assay) PMID:37787768
- new14 (protein new14): new14delta (deletion, cell growth assay) PMID:37787768
- tel1: tel1delta (deletion, cell growth assay) PMID:37787768
- ric1: ric1delta (deletion, cell growth assay) PMID:37787768
- clr5: clr5delta (deletion, cell growth assay) PMID:37787768
- ubc15: ubc15delta (deletion, cell growth assay) PMID:37787768
- SPOM_SPBC557.05: SPBC557.05delta (deletion, cell growth assay) PMID:37787768
- cmb1: cmb1delta (deletion, cell growth assay) PMID:37787768
- les1: les1delta (deletion, cell growth assay) PMID:37787768
- vhc1: vhc1delta (deletion, cell growth assay) PMID:37787768
- rfp2: rfp2delta (deletion, cell growth assay) PMID:37787768
- SPOM_SPAC4A8.02C: SPAC4A8.02cdelta (deletion, cell growth assay) PMID:37787768
- atg11: atg11delta (deletion, cell growth assay) PMID:37787768
- mug20 (protein mug20): mug20delta (deletion, cell growth assay) PMID:37787768
- spo2: spo2delta (deletion, cell growth assay) PMID:37787768
- SPOM_SPAC1687.08: SPAC1687.08delta (deletion, cell growth assay) PMID:37787768
- avl9: avl9delta (deletion, cell growth assay) PMID:37787768
- hul5: hul5delta (deletion, cell growth assay) PMID:37787768
- prt2: prt2delta (deletion, cell growth assay) PMID:37787768
- mbx1: mbx1delta (deletion, cell growth assay) PMID:37787768
- SPOM_SPAC11D3.03C (uncharacterized protein): SPAC11D3.03cdelta (deletion, cell growth assay) PMID:37787768
- rpl302: rpl302delta (deletion, cell growth assay) PMID:37787768
- SPOM_SPAC1952.10C: SPAC1952.10cdelta (deletion, cell growth assay) PMID:37787768
- SPOM_SPAC11D3.14C: oxp2delta (deletion, cell growth assay) PMID:37787768
- gid2: gid2delta (deletion, cell growth assay) PMID:37787768
- wdr21: wdr21delta (deletion, cell growth assay) PMID:37787768
- SPOM_SPAC29A4.22: SPAC29A4.22delta (deletion, cell growth assay) PMID:37787768
- pub1: pub1delta (deletion, cell growth assay) PMID:37787768
- cki3: cki3delta (deletion, cell growth assay) PMID:37787768
- tre1: tre1delta (deletion, cell growth assay) PMID:37787768
- SPOM_SPBC16G5.19: SPBC16G5.19delta (deletion, cell growth assay) PMID:37787768
- lnp1: lnp1delta (deletion, cell growth assay) PMID:37787768
- SPOM_SPBC1711.15C: SPBC1711.15cdelta (deletion, cell growth assay) PMID:37787768
- tsc2: tsc2delta (deletion, cell growth assay) PMID:37787768
- rcf1: rcf1delta (deletion, cell growth assay) PMID:37787768
- mde2: mde2delta (deletion, cell growth assay) PMID:37787768
- lsd90: lsd90delta (deletion, cell growth assay) PMID:37787768
- ure6: ure6delta (deletion, cell growth assay) PMID:37787768
- rev1: rev1delta (deletion, cell growth assay) PMID:37787768
- ulp2: ulp2delta (deletion, cell growth assay) PMID:37787768
- SPOM_SPCC757.05C: dug2delta (deletion, cell growth assay) PMID:37787768
- pvg3: pvg3delta (deletion, cell growth assay) PMID:37787768
- mug157: mug157delta (deletion, cell growth assay) PMID:37787768
- pof5: pof5delta (deletion, cell growth assay) PMID:37787768
- htr12: htr12delta (deletion, cell growth assay) PMID:37787768
- sre2: sre2delta (deletion, cell growth assay) PMID:37787768
- tfx1: tfx1delta (deletion, cell growth assay) PMID:37787768
- yhb1: yhb1delta (deletion, cell growth assay) PMID:37787768
- bsu1: bsu1delta (deletion, cell growth assay) PMID:37787768
- dus2: dus2delta (deletion, cell growth assay) PMID:37787768
- SPOM_SPBC713.07C: SPBC713.07cdelta (deletion, cell growth assay) PMID:37787768
- mrpl39: mrpl39delta (deletion, cell growth assay) PMID:37787768
- fml1: fml1delta (deletion, cell growth assay) PMID:37787768
- SPOM_SPCC1620.13: SPCC1620.13delta (deletion, cell growth assay) PMID:37787768
- efm4: efm4delta (deletion, cell growth assay) PMID:37787768
- iqw1: iqw1delta (deletion, cell growth assay) PMID:37787768
- SPOM_SPBC18E5.01: SPBC18E5.01delta (deletion, cell growth assay) PMID:37787768
- SPOM_SPCC1259.08: SPCC1259.08delta (deletion, cell growth assay) PMID:37787768
- pom152: pom152delta (deletion, cell growth assay) PMID:37787768
- etf2: etf2delta (deletion, cell growth assay) PMID:37787768
- tlg2: tlg2delta (deletion, cell growth assay) PMID:37787768
- tls1: tls1delta (deletion, cell growth assay) PMID:37787768
- SPOM_SPAC222.13C: SPAC222.13cdelta (deletion, cell growth assay) PMID:37787768
- set2 (histone lysine H3-K36 methyltransferase Set2): set2delta (deletion, cell growth assay) PMID:37787768
- SPOM_SPAC8C9.04: SPAC8C9.04delta (deletion, cell growth assay) PMID:37787768
- cmc4: cmc4delta (deletion, cell growth assay) PMID:37787768
- fzr2: fzr2delta (deletion, cell growth assay) PMID:37787768
- cms1: cms1delta (deletion, cell growth assay) PMID:37787768
- meu26: meu26delta (deletion, cell growth assay) PMID:37787768
- bun62 (WD repeat-containing protein): bun62delta (deletion, cell growth assay) PMID:37787768
- SPOM_SPAC23H3.11C: max1delta (deletion, cell growth assay) PMID:37787768
- sea4: sea4delta (deletion, cell growth assay) PMID:37787768
- tsn1: tsn1delta (deletion, cell growth assay) PMID:37787768
- SPOM_SPCC569.06: SPCC569.06delta (deletion, cell growth assay) PMID:37787768
- xks1: xks1delta (deletion, cell growth assay) PMID:37787768
- SPOM_SPBC4.06: SPBC4.06delta (deletion, cell growth assay) PMID:37787768
- SPOM_SPCC584.03C: SPCC584.03cdelta (deletion, cell growth assay) PMID:37787768
- hrk1: hrk1delta (deletion, cell growth assay) PMID:37787768
- SPOM_SPAC1705.02: SPAC1705.02delta (deletion, cell growth assay) PMID:34984977; SPAC1705.02delta (deletion, cell viability assay) PMID:34984977; SPAC1705.02delta (deletion, cell growth assay) PMID:37787768
- mrpl1: mrpl1delta (deletion, cell viability assay) PMID:34984977
- pet802: pet802delta (deletion, cell growth assay) PMID:37787768
- meu25: meu25delta (deletion, cell growth assay) PMID:37787768
- ccs1: ccs1delta (deletion, cell growth assay) PMID:37787768
- SPOM_SPBC1773.03C: SPBC1773.03cdelta (deletion, cell growth assay) PMID:37787768
- nhp6 (High-mobility group non-histone chromatin protein): nhp6delta (deletion, cell growth assay) PMID:37787768
- osm1 (fumerate reductase): osm1delta (deletion, cell growth assay) PMID:37787768
- mad1: mad1delta (deletion, cell growth assay) PMID:37787768
- srp1: srp1delta (deletion, cell growth assay) PMID:37787768
- psu2: psu2delta (deletion, cell growth assay) PMID:37787768
- pvg2: pvg2delta (deletion, cell growth assay) PMID:37787768
- cip2: cip2delta (deletion, cell growth assay) PMID:37787768
- cue2: cue2delta (deletion, cell growth assay) PMID:37787768
- ubp11: ubp11delta (deletion, cell growth assay) PMID:37787768
- tht2: tht2delta (deletion, cell growth assay) PMID:37787768
- SPOM_SPAC9G1.07: SPAC9G1.07delta (deletion, cell growth assay) PMID:37787768
- amt2: amt2delta (deletion, cell growth assay) PMID:37787768
- pof3: pof3delta (deletion, cell growth assay) PMID:37787768
- SPOM_SPCC417.12: SPCC417.12delta (deletion, cell growth assay) PMID:37787768
- atg22: atg22delta (deletion, cell growth assay) PMID:37787768
- mim1 (MIM complex subunit Mim1): mim1delta (deletion, cell growth assay) PMID:37787768
- SPOM_SPCC553.12C: SPCC553.12cdelta (deletion, cell growth assay) PMID:37787768
- pus4: pus4delta (deletion, cell growth assay) PMID:37787768
- avt5: avt5delta (deletion, cell growth assay) PMID:37787768
- SPOM_SPAC7D4.13C: SPAC7D4.13cdelta (deletion, cell growth assay) PMID:37787768
- ppk24: ppk24delta (deletion, cell growth assay) PMID:37787768
- rga8: rga8delta (deletion, cell growth assay) PMID:37787768
- ubc14: ubc14delta (deletion, cell growth assay) PMID:37787768
- pof2: pof2delta (deletion, cell growth assay) PMID:37787768
- opa3: opa3delta (deletion, cell growth assay) PMID:37787768
- sdh6: sdh6delta (deletion, cell growth assay) PMID:37787768
- mde10: mde10delta (deletion, cell growth assay) PMID:37787768
- cbf12: cbf12delta (deletion, cell growth assay) PMID:37787768
- tma20: tma20delta (deletion, cell growth assay) PMID:37787768
- nem2 (protein phosphatase regulator Nem2): nem2delta (deletion, cell growth assay) PMID:37787768
- car2: car2delta (deletion, cell growth assay) PMID:37787768
- dcr2: dcr2delta (deletion, cell growth assay) PMID:37787768
- hen1: hen1delta (deletion, cell growth assay) PMID:37787768
- SPOM_SPAC30D11.02C: SPAC30D11.02cdelta (deletion, cell growth assay) PMID:37787768
- SPOM_SPAC27D7.11C: SPAC27D7.11cdelta (deletion, cell growth assay) PMID:37787768
- SPOM_SPBC36.11: SPBC36.11delta (deletion, cell growth assay) PMID:37787768
- plg7 (1-alkyl-2-acetylglycerophosphocholine esterase): plg7delta (deletion, cell growth assay) PMID:37787768
- SPOM_SPBC16A3.12C: SPBC16A3.12cdelta (deletion, cell growth assay) PMID:37787768
- tim8: tim8delta (deletion, cell growth assay) PMID:37787768
- SPOM_SPBC15C4.06C: rnf181delta (deletion, cell growth assay) PMID:37787768
- cha4: cha4delta (deletion, cell growth assay) PMID:37787768
- rsn1 (Ca(2+) transporter Rsn1): rsn1delta (deletion, cell growth assay) PMID:37787768
- atg3: atg3delta (deletion, cell growth assay) PMID:37787768
- mba1: mba1delta (deletion, cell growth assay) PMID:37787768
- SPOM_SPAC23G3.05C: rax1delta (deletion, cell growth assay) PMID:37787768
- yaf9: yaf9delta (deletion, cell growth assay) PMID:37787768
- SPOM_SPAC1071.13: SPAC1071.13delta (deletion, cell growth assay) PMID:37787768
- klp8: klp8delta (deletion, cell growth assay) PMID:37787768
- cbp1: cbp1delta (deletion, cell growth assay) PMID:37787768
- tyw1: tyw1delta (deletion, cell growth assay) PMID:37787768
- SPOM_SPAC26F1.07: SPAC26F1.07delta (deletion, cell growth assay) PMID:37787768
- mtq1: mtq1delta (deletion, cell growth assay) PMID:37787768
- ght3: ght3delta (deletion, cell growth assay) PMID:37787768
- nup131: nup131delta (deletion, cell growth assay) PMID:37787768
- SPOM_SPBP4H10.12: SPBP4H10.12delta (deletion, cell growth assay) PMID:37787768
- SPOM_SPBC25B2.10: cru1delta (deletion, cell growth assay) PMID:37787768
- SPOM_SPAC5H10.04: SPAC5H10.04delta (deletion, cell growth assay) PMID:37787768
- mug131: mug131delta (deletion, cell growth assay) PMID:37787768
- atx1: atx1delta (deletion, cell growth assay) PMID:37787768
- gpp74: gpp74delta (deletion, cell growth assay) PMID:37787768
- wtf11: wtf11delta (deletion, cell growth assay) PMID:37787768
- rdi1: rdi1delta (deletion, cell growth assay) PMID:37787768
- mde3: mde3delta (deletion, cell growth assay) PMID:37787768
- pet127: pet127delta (deletion, cell growth assay) PMID:37787768
- rbd1: rbd1delta (deletion, cell growth assay) PMID:37787768
- mug105: mug105delta (deletion, cell growth assay) PMID:37787768
- dph6: dph6delta (deletion, cell growth assay) PMID:37787768
- SPOM_SPAPB2B4.06: SPAPB2B4.06delta (deletion, cell growth assay) PMID:37787768
- top1: top1delta (deletion, cell growth assay) PMID:37787768
- SPOM_SPBC8E4.04: SPBC8E4.04delta (deletion, cell growth assay) PMID:37787768
- sap18: sap18delta (deletion, cell growth assay) PMID:37787768
- pof14: pof14delta (deletion, cell growth assay) PMID:37787768
- rhp1602: rhp1602delta (deletion, cell growth assay) PMID:37787768
- SPOM_SPAC2C4.09: SPAC2C4.09delta (deletion, cell growth assay) PMID:37787768
- SPOM_SPAC26A3.11 (mitochondrial omega-amidase): SPAC26A3.11delta (deletion, cell growth assay) PMID:37787768
- SPOM_SPCC74.04: SPCC74.04delta (deletion, cell growth assay) PMID:37787768
- psk1: psk1delta (deletion, cell growth assay) PMID:37787768
- SPOM_SPBP4H10.14C: SPBP4H10.14cdelta (deletion, cell growth assay) PMID:37787768
- hsp16: hsp16delta (deletion, cell growth assay) PMID:37787768
- dms1: dms1delta (deletion, cell growth assay) PMID:37787768
- pfl4 (flocculin Pfl4): pfl4delta (deletion, cell growth assay) PMID:37787768
- nab3: nab3delta (deletion, cell growth assay) PMID:37787768
- pfd2: pfd2delta (deletion, cell growth assay) PMID:37787768
- fmd2: fmd2delta (deletion, cell growth assay) PMID:37787768
- efm6: efm6delta (deletion, cell growth assay) PMID:37787768
- slt1 (protein slt1): slt1delta (deletion, cell growth assay) PMID:37787768
- rct1: rct1delta (deletion, cell growth assay) PMID:37787768
- SPOM_SPBC16C6.01C: SPBC16C6.01cdelta (deletion, cell growth assay) PMID:34984977; SPBC16C6.01cdelta (deletion, cell growth assay) PMID:37787768
- SPOM_SPAC4H3.17: SPAC4H3.17delta (deletion, cell growth assay) PMID:37787768
- pth2: pth2delta (deletion, cell growth assay) PMID:37787768
- csn71: csn71delta (deletion, cell growth assay) PMID:37787768
- SPOM_SPBC887.17: SPBC887.17delta (deletion, cell growth assay) PMID:37787768
- rbk1: rbk1delta (deletion, cell growth assay) PMID:37787768
- dni1: dni1delta (deletion, cell growth assay) PMID:37787768
- yme2: yme2delta (deletion, cell growth assay) PMID:37787768
- csn2: csn2delta (deletion, cell growth assay) PMID:37787768
- mgr3: mgr3delta (deletion, cell growth assay) PMID:37787768
- eno102: eno102delta (deletion, cell growth assay) PMID:37787768
- mdb1: mdb1delta (deletion, cell growth assay) PMID:37787768
- ubi2: ubi2delta (deletion, cell growth assay) PMID:37787768
- wdr44: wdr44delta (deletion, cell growth assay) PMID:34984977
- chs1: chs1delta (deletion, cell growth assay) PMID:37787768
- dak2: dak2delta (deletion, cell growth assay) PMID:37787768
- SPOM_SPBC1271.10C: SPBC1271.10cdelta (deletion, cell growth assay) PMID:37787768
- ubx2: ubx2delta (deletion, cell growth assay) PMID:37787768
- uvi15: uvi15delta (deletion, cell growth assay) PMID:37787768
- ell1: ell1delta (deletion, cell growth assay) PMID:37787768
- ucp8: ucp8delta (deletion, cell growth assay) PMID:37787768
- fft2: fft2delta (deletion, cell growth assay) PMID:37787768
- SPOM_SPCC794.03: SPCC794.03delta (deletion, cell growth assay) PMID:37787768
- sul2: sul2delta (deletion, cell growth assay) PMID:37787768
- pmp31: pmp31delta (deletion, cell growth assay) PMID:37787768
- SPOM_SPAC22H10.08: SPAC22H10.08delta (deletion, cell growth assay) PMID:37787768
- spo13 (protein Spo13): spo13delta (deletion, cell growth assay) PMID:37787768
- SPOM_SPBC18E5.09C: SPBC18E5.09cdelta (deletion, cell growth assay) PMID:37787768
- agn2: agn2delta (deletion, cell growth assay) PMID:37787768
- wtf16: wtf16delta (deletion, cell growth assay) PMID:37787768
- SPOM_SPAC6F6.19: sap34delta (deletion, cell growth assay) PMID:37787768
- SPOM_SPAC750.08C: SPAC750.08cdelta (deletion, cell growth assay) PMID:37787768
- meu17: meu17delta (deletion, cell growth assay) PMID:37787768
- rps802: rps802delta (deletion, cell growth assay) PMID:37787768
- mcp7: mcp7delta (deletion, cell growth assay) PMID:37787768
- klp5: klp5delta (deletion, cell growth assay) PMID:37787768
- pab2: pab2delta (deletion, cell growth assay) PMID:37787768
- rpp103: rpp103delta (deletion, cell growth assay) PMID:37787768
- SPOM_SPCC663.09C: SPCC663.09cdelta (deletion, cell growth assay) PMID:37787768
- cyp8: cyp8delta (deletion, cell growth assay) PMID:37787768
- tlc4: tlc4delta (deletion, cell growth assay) PMID:37787768
- SPOM_SPAC1399.02: SPAC1399.02delta (deletion, cell growth assay) PMID:37787768
- toe4: toe4delta (deletion, cell growth assay) PMID:37787768
- gas2: gas2delta (deletion, cell growth assay) PMID:37787768
- SPOM_SPAC57A7.07C: mht1delta (deletion, cell growth assay) PMID:37787768
- any2: any2delta (deletion, cell growth assay) PMID:37787768
- SPOM_SPCC70.10: SPCC70.10delta (deletion, cell growth assay) PMID:37787768
- SPOM_SPAC6G10.10C: SPAC6G10.10cdelta (deletion, cell growth assay) PMID:37787768
- mug100: mug100delta (deletion, cell growth assay) PMID:37787768
- aip1: aip1delta (deletion, cell growth assay) PMID:37787768
- SPOM_SPBC1347.09: SPBC1347.09delta (deletion, cell growth assay) PMID:37787768
- mug4: mug4delta (deletion, cell growth assay) PMID:37787768
- stb3: stb3delta (deletion, cell growth assay) PMID:37787768
- itr1 (myo-inositol transmembrane transporter Itr1): itr1delta (deletion, cell growth assay) PMID:37787768
- adh8: adh8delta (deletion, cell growth assay) PMID:37787768
- ser1: ser1delta (deletion, cell growth assay) PMID:37787768
- pnu1: pnu1delta (deletion, cell growth assay) PMID:37787768
- ppk22: ppk22delta (deletion, cell growth assay) PMID:37787768
- fmp40: sel0delta (deletion, cell growth assay) PMID:34984977; sel0delta (deletion, cell growth assay) PMID:37787768
- new11: new11delta (deletion, cell growth assay) PMID:37787768
- hsr1 (DNA-binding transcription factor Hsr1): hsr1delta (deletion, cell growth assay) PMID:37787768
- SPOM_SPCC794.15: SPCC794.15delta (deletion, cell growth assay) PMID:37787768
- SPOM_SPBPB2B2.19C: SPBPB2B2.19cdelta (deletion, cell growth assay) PMID:37787768
- adn2 (transcription factor): adn2delta (deletion, cell growth assay) PMID:37787768
- SPOM_SPBC9B6.11C: SPBC9B6.11cdelta (deletion, cell growth assay) PMID:37787768
- tma22: tma22delta (deletion, cell growth assay) PMID:37787768
- SPOM_SPCC126.12: SPCC126.12delta (deletion, cell growth assay) PMID:37787768
- paf1: paf1delta (deletion, cell growth assay) PMID:37787768
- dao1: dao1delta (deletion, cell growth assay) PMID:37787768
- SPOM_SPBP35G2.17: SPBP35G2.17delta (deletion, cell growth assay) PMID:37787768
- ski3 (Ski complex TPR repeat subunit Ski3): ski3delta (deletion, cell growth assay) PMID:37787768
- ppk33: ppk33delta (deletion, cell growth assay) PMID:37787768
- SPOM_SPCC895.08C: SPCC895.08cdelta (deletion, cell growth assay) PMID:37787768
- efm3: efm3delta (deletion, cell growth assay) PMID:37787768
- rns1: rns1delta (deletion, cell growth assay) PMID:37787768
- meu10: meu10delta (deletion, cell growth assay) PMID:37787768
- pho84: pho84delta (deletion, cell growth assay) PMID:37787768
- san1: san1delta (deletion, cell growth assay) PMID:37787768
- ima1: ima1delta (deletion, cell growth assay) PMID:37787768
- mrc1: mrc1delta (deletion, cell growth assay) PMID:37787768
- rei1: rei1delta (deletion, cell growth assay) PMID:37787768
- mug94: mug94delta (deletion, cell growth assay) PMID:37787768
- fit1: fit1delta (deletion, cell growth assay) PMID:37787768
- SPOM_SPCC338.18: SPCC338.18delta (deletion, cell growth assay) PMID:37787768
- SPOM_SPBC1778.07: SPBC1778.07delta (deletion, cell growth assay) PMID:37787768
- sut1 (plasma membrane sucrose/maltose:proton symporter Sut1): sut1delta (deletion, cell growth assay) PMID:37787768
- bzz1: bzz1delta (deletion, cell growth assay) PMID:37787768
- SPOM_SPCC13B11.02C: SPCC13B11.02cdelta (deletion, cell growth assay) PMID:37787768
- pun1 (SUR7 family protein): pun1delta (deletion, cell growth assay) PMID:37787768
- tom6: tom6delta (deletion, cell growth assay) PMID:37787768
- chl1: chl1delta (deletion, cell growth assay) PMID:37787768
- aca1: aca1delta (deletion, cell growth assay) PMID:37787768
- meu14 (sporulation specific PIL domain protein Meu14): meu14delta (deletion, cell growth assay) PMID:37787768
- pof4: pof4delta (deletion, cell growth assay) PMID:37787768
- SPOM_SPAC4A8.06C: SPAC4A8.06cdelta (deletion, cell growth assay) PMID:37787768
- tvp15: tvp15delta (deletion, cell growth assay) PMID:37787768
- SPOM_SPBC16G5.07C: sto1delta (deletion, cell growth assay) PMID:37787768
- npg1: npg1delta (deletion, cell growth assay) PMID:37787768
- ppk25: ppk25delta (deletion, cell growth assay) PMID:37787768
- mug35: mug35delta (deletion, cell growth assay) PMID:37787768
- otu1: otu1delta (deletion, cell growth assay) PMID:37787768
- cox6: cox6delta (deletion, cell growth assay) PMID:37787768
- acl2: acl2delta (deletion, cell growth assay) PMID:37787768
- bfr1: bfr1delta (deletion, cell growth assay) PMID:37787768
- mfs2: mfs2delta (deletion, cell growth assay) PMID:37787768
- ure4: ure4delta (deletion, cell growth assay) PMID:37787768
- trm1: trm1delta (deletion, cell growth assay) PMID:37787768
- put2: put2delta (deletion, cell growth assay) PMID:37787768
- ubc6: ubc6delta (deletion, cell growth assay) PMID:37787768
